Organism: Saccharomyces cerevisiae S288C
Source: Saccharomyces Genome Database phenotype annotations

Genes whose perturbation gives this phenotype (8):
- ARO3 (3-deoxy-7-phosphoheptulonate synthase ARO3): null, homozygous diploid, systematic mutation set PMID:24360837
- GCS1 (GTPase-activating protein GCS1): null, homozygous diploid, systematic mutation set PMID:24360837
- GCN3 (translation initiation factor eIF2B subunit alpha): null, homozygous diploid, systematic mutation set PMID:24360837
- ARO5 (Aro5p): null, homozygous diploid, systematic mutation set PMID:24360837
- GCN20 (putative AAA family ATPase GCN20): null, homozygous diploid, systematic mutation set PMID:24360837
- YPR089W (uncharacterized protein): null, homozygous diploid, systematic mutation set PMID:24360837
- GCN2 (serine/threonine-protein kinase GCN2): null, homozygous diploid, systematic mutation set PMID:24360837
- GCN4 (amino acid starvation-responsive transcription factor GCN4): null, homozygous diploid, systematic mutation set PMID:24360837

Phenotype: resistance to chemicals: decreased (dyclonine hydrochloride)
Parent terms: is a resistance to chemicals: decreased
